# Signaling by NOTCH1 in Cancer

Organism: Homo sapiens
Source: miEAA, miRPathDB Reactome mature

microRNAs (21):
- hsa-miR-100-5p
- hsa-miR-1203
- hsa-miR-130a-3p
- hsa-miR-140-5p
- hsa-miR-145-5p
- hsa-miR-200c-3p
- hsa-miR-2681-5p
- hsa-miR-30a-3p
- hsa-miR-30c-5p
- hsa-miR-34a-3p
- hsa-miR-3678-3p
- hsa-miR-410-3p
- hsa-miR-429
- hsa-miR-449a
- hsa-miR-451a
- hsa-miR-615-3p
- hsa-miR-653-5p
- hsa-miR-6716-5p
- hsa-miR-675-5p
- hsa-miR-92a-1-5p
- hsa-miR-92a-3p
